Organism: Homo sapiens
Source: Harmonizome dataset Pathway Commons Protein-Protein Interactions
Set type: interacting protein
Association: protein-protein associations from low-throughput or high-throughput protein-protein interaction data
Measurement: association by data aggregation

Genes (228):
UBE2I, WWP2, EIF3I, GPC4, MRPS35, TICAM2, RPL10A, RTCB, USP9X, PTGES3, MRPS22, RPS20, RPSA, ELAVL1, RPL27, TUBA1A, RBX1, TBL3, EIF3H, RACK1, POLR2H, UBC, YBX1, NCOA2, MYH10,
YBX3, XPO1, SMAD9, THRAP3, ESR1, PPP1CA, H4C6, NCOA1, NPM1, BRCA1, MTA3, DDX21, ELOB, SKIC3, RPL22, HEY2, H2BC15, SIM1, CMAS, RPS16, RPL11, CUL4B, NPAS4, DDX5, EIF3M,
DDX3X, TNRC6B, MRPL17, SNRPD1, UBE2O, AHR, RPL8, RPL31, HSPA6, CHCHD2, EWSR1, IRAK4, RPS2, RPS6, USP34, HADHB, SENP6, H2BC21, MRPL12, AHRR, HSPA8, RPS12, CUL2, RPL24, PABPC1,
EIF3E, DDB1, HEY1, RPS11, CBX4, TUBB4B, RPL14, TSR1, SNRNP200, HADHA, TMED7, TSLIG3A, CAPZB, RPS5, EIF4EBP3, SUPT4H1, RPS14, GTF2I, MYL12A, EIF3F, ITCH, SERBP1, RPLP0, SUMO1, EIF3CL,
WDR5, BYSL, MRPS28, PPP1CB, RPL6, ADH5, RPL27A, RPS15A, OBSL1, DDA1, NASP, HNRNPA2B1, RPL7, CSNK2A2, PGGT1B, SMAD6, RB1, GTF2F1, RPL36, H1-3, SART3, RPL30, EIF3A, EP300, SIM2,
MAMDC2, CSNK2A1, EPAS1, TNFAIP1, H2AJ, DYNLL1, DIABLO, RPL29, RTRAF, UBR5, UBA52, FAF1, HNRNPAB, HNRNPM, NCOR2, NAP1L1, SKIC8, STRBP, RPS3, PPP1CC, SRC, CSNK2B, MRPS23, GMNN, DHX57,
TRIP11, ARNT2, RPL10, TMED9, DAP3, RPS9, GTF3C3, ALYREF, UBR4, RPS25, TUBB, ERH, HBA2, RPL18A, NCOA7, HIF1A, TCEAL1, GTF2F2, HNRNPU, AKT1, EEF1A2, POLR2C, RPS27L, AGO1, USP7,
PRPF19, APEX1, PRPF8, RPS13, KDM1A, XRCC6, SET, DDX1, SNRNP70, SP1, ANP32A, RPL23A, RPS23, PML, HSPA1B, RPL18, RPLP2, WWP1, FNTA, CAPZA1, RPS8, BANP, AGO3, RPL4, H1-2,
RPL23, SLC25A4, UBB, TMED1, RPL28, TRIM11, BCLAF1, RPS19, SMURF2, ZRANB2, C1QBP, NAA38, HNRNPA1, S100A8, HSP90AA1, FAM151B, YBEY, TMED2, AIP, ANP32B, DCAF1, USP11, NPAS1, RPL32, POLDIP2,
NQO2, RPS4X, TMED10

Set: ARNT
aryl hydrocarbon receptor nuclear translocator. This gene encodes a protein containing a basic helix-loop-helix domain and two characteristic PAS domains along with a PAC domain. The encoded protein binds to ligand-bound aryl hydrocarbon receptor and aids in the movement of this complex to the nucleus, where it promotes the expression of genes involved in xenobiotic metabolism. This protein is also a co-factor for transcriptional regulation by hypoxia-inducible factor 1. Chromosomal translocation of this locus with the ETV6 (ets variant 6) gene on chromosome 12 have been described in leukemias. Alternative splicing results in multiple transcript variants. [provided by RefSeq, Oct 2013] (NCBI Entrez Gene Database, 405)
Link: http://www.ncbi.nlm.nih.gov/gene/405
